ZNF70 (zinc finger protein 70)
Homo sapiens, ChEA3 tissue library, osteoblast

Content: genes co-expressed with the factor in samples of this tissue

Co-expressed genes (300):
HCAR1 SLC6A20 ZNF445 HELB KIAA2012 C12orf76 CCDC125 TOGARAM2 MGAT4C OLA1P3 STK33 RPAP2 GALR1 ABCC9 RP11-823P9.3 MYO15A HLA-DQA1 FTO CYB5R5 CFAP107 NOPCHAP1 F2RL3 RDH16 RP11-169L17.3 ATXN3
IGSF6 ZKSCAN3 PDE6A FRK ZNF483 KLRD1 AKR1B15 ZNF554 FAM228B ZNF891 CCDC122 ATP9B RP11-346C16.6 REL ZNF26 RP11-124L9.2 CFAP221 UNC80 SLC28A2 GBP4 ACOXL RP11-719K4.7 ACSM2A MYH7B LRRC74B
MRPS17P1 HTRA4 SLFN12L AL023806.1 RP11-307A17.2 C4BPB GADL1 GUSBP3 ANKLE1 GPR37L1 TMEM212 CYP3A5 ZNF383 TERB1 CCL22 ZNF774 NUGGC RP1-76C18.1 RP11-1023L17.2 MUC5B PLIN5 ATP10B MYLK3 SEC14L6 PTPN7
ZNF766 WDPCP ALOX12P2 RP11-188P8.3 CTCFL ZNF670-ZNF695 SPN LINC02898 SLC44A3-AS1 MIPOL1 ZNF713 NPAP1 LY9 YBX1P7 TMPRSS4 ADGRF1 KIR3DX1 NCMAP ZNF382 MTRFR C2orf81 PLEKHD1 GUSBP2 HTN1 NIBAN3
GRM6 RP11-124D2.7 SIDT1 RP11-526A4.1 C4orf36 DCDC1 ADGRD2 KIAA1328 FCAR IBA57 KIF6 FAM186A NCKAP1L SACK1F SSTR2 MCF2L2 DPY19L2P2 ZBTB8B PRDM7 RP11-74M13.4 IYD DNAJC19P6 LST1 HNRNPA1P54 SULT1B1
FYB2 FGF13 PPP5D1P ZC3H12D SLC35E3 PCDHA4 ITK CTD-2110K23.1 LYPD5 LA16C-431H6.6 OPRD1 AGBL1 ZNF429 E2F3P2 TRAPPC2 ZNF385C OPHN1 TNFRSF9 MPV17L SLC14A2 CCDC30 SCIMP NWD1 OR7E94P ZBTB25
MRLN AC008072.1 CYSLTR1 RP5-1000K24.2 GABPB2 RP4-682E18.1 PGPEP1 NOS1 ZFR2 ASB3 LIN28A RASSF6 VWA5B1 SLC27A5 ANXA13 CFAP54 IGHVII-20-3 SLC25A45 RP11-308D16.2 RP11-452D2.2 RNF222 ANKRD36BP2 HTN3 ZNF506 LRRC57
AP005901.1 SYT17 SLC24A4 IL12RB1 NDUFB9P1 REDIC1 ASTN2 FAM135B CHST12 CYP1A2 RPL29P25 KRT18P1 IKZF3 FSIP2 APOL4 RP11-221H10.1 KPNA5 C16orf82 HMGN1P12 CDH7 NMNAT1 POTEC ASB18 RP11-10O17.1 SV2B
CD84 RP11-536C10.3 ZNF19 MED9 TPH2 CA5A FAM221A EYS FAM241A ZNF611 HYPK ZIK1P1 CYP4F8 RP11-153I24.5 OR2AT4 OR7D2 CATSPERG CRIPTO RP11-398A8.1 NPFFR1 IGKV1-33 RP11-116O11.2 CFAP97D1 GRHL2 CYP3A43
EPPIN ORC4 LRTOMT MACC1 HBM PGM5P2 ZNF665 RP1-85D24.3 TMEM182 NLRC3 STRC AL596220.1 TMEM213 CFAP92 HYKK USP8 GTF2IRD2 RASEF RP11-111M22.2 GDA MPIG6B NOL9 FER1L5 GYG2P1 CHRNA7
SLC24A1 ATP1A4 RPS6KA5 RGR PTCHD1 GRAMD4P3 IL9RP4 TMEM266 ADGRG2 C2CD3 TTC6 KCNG4 PIGR ZNF850 CSMD3 CCL16 FAM153B MOGAT3 INSL6 ZNF233 MTCO1P4 RP11-399F4.1 RP4-717M23.2 HP RP11-153M7.3
LILRA2 RP11-270M14.1 CSF3R FBXO15 GLIPR1L2 COX5BP3 PCBD2 IGFL4 TMEM239 MORC4 TMC2 GSTO2 CAPS2 DNAH2 SH2D3A STMND1 RP11-455G16.1 GSTM3P2 AP4S1 RSU1P2 NANOG CFAP251 SFTPB RBFOX3 ZNF546
